Organism: Homo sapiens
Source: Gene Ontology annotations
Aspect: biological process
Evidence codes: IEA electronic annotation; ISS sequence or structural similarity

Genes annotated directly (3):
- SLC38A2 (solute carrier family 38 member 2): involved in, IEA
- SLC6A12 (solute carrier family 6 member 12): involved in, ISS
- SLC7A6 (solute carrier family 7 member 6): involved in, ISS; IEA

GO term: glycine betaine transport
The directed movement of glycine betaine, N-trimethylglycine, into, out of or within a cell, or between cells, by means of some agent such as a transporter or pore.
Identifier: GO:0031460
Synonyms: N-trimethylglycine transport
Parent terms: is a amino-acid betaine transport
